DMAP1 (DNA methyltransferase 1 associated protein 1)
Homo sapiens, ChIP-Atlas target genes

Method: ChIP-seq peaks within 1 kb of the transcription start site, averaged over public experiments; at most 1,000 genes are listed

Genes ranked by mean peak score (1000):
NPAS4, G6PC3, DDX42, CCDC47, NME1-NME2, NME1, YARS1, S100PBP, LRRC59, MRPL3, TMEM186, PMM2, SCFD1, PMS2, AIMP2, SEC14L1, ZNF460, SEC23A, LTV1, NLE1, METTL1, EEF1AKMT3, SNX5, MGME1, XKR7,
TVP23B, IARS1, SEC31A, RABGGTB, RSL1D1, PBRM1, GNL3, WDR43, CWC25, IPO4, KMT2E, WTAP, SOD2, ITFG2, RPL5, MTHFD1L, TRIAP1, SRSF6, CLTC, RUSF1, IQSEC3, TBL1X, RPS15A, PTBP1, DTD2,
MAGOHB, TMA16, DNAJC2, NEURL2, CTSA, HDAC4, USPL1, HMGB1, UBFD1, EARS2, RPSA, NAT10, NDUFAF5, ESF1, LAPTM4A, SNRPE, NRAS, CCDC86, SNRPB, RANBP2, SPRYD4, GARS1, RPL27, KICS2, ZC3H6,
SNRPD1, GDI2, ATIC, MRPL44, NIPSNAP1, MARCHF7, MTF2, BCAT1, DR1, TRPC4AP, GID8, DIDO1, PPAN-P2RY11, PPAN, RPL37A, CSTF1, AURKA, IRF9, CUL7, PSME3, NOL10, PLK3, TVP23C, RBM3, MFF,
NOL7, ZFPL1, PRMT5, CDCA5, EIF2AK3, USP32, PPRC1, GTF3C3, SGTA, SUPV3L1, MRPL27, EME1, PRR3, GNL1, TMEM248, DDX1, AAR2, CCDC88A, RABGGTA, SLC17A9, HEMK2, UTP4, DERPC, CHTF8, ANAPC5,
UBE2D3, NCOA5, NUCLEOLIN, RRN3, STX18, PUS1, ZNF292, GFPT1, RPL10A, GCN1, UNK, RIF1, NACA, CCNL1, PPP2R3B, SEC24A, ZNF565, ZNF146, WDR12, COMMD1, CCT4, CARF, MTRNR2L2, TMEM214, G2E3,
POLE4, MRPL42, EIF3E, MIA2, AEN, SRSF1, MDC1, EIF4A1, EIF2S2, ARID4A, SRP54, RSPH3, RPL32, DHX33, NRL, CDK5RAP1, TM9SF1, BIRC5, GORASP2, KLF16, NOP16, HIGD2A, RPL15, NKIRAS1, DUS3L,
ANAPC10, ABCE1, NARF, GABPB1, SFXN4, FASTKD4, PAAF1, COA4, PCBP1, SEC24C, RBM28, MST1, HERPUD1, RPS7, RPL24, STX16, VMP1, PTRH2, TMEM177, GMCL1, TRMT61B, UBAP2L, FANCC, LTAP1, CTNNB1,
DUS2, DDX28, DCAF11, MRPL1, DSN1, SGF29, SECISBP2, UTP25, IFT38, CFAP20, GNG4, HSPE1-MOB4, HSPE1, HSPD1, POLR3D, PAFAH2, OSGEP, APEX1, THNSL1, DDX18, SOX12, STAT1, P4HB, HPS5, GTF2H1,
BRMS1L, MSTO1, MPHOSPH10, MCEE, RPS6, XPOT, TSR1, SGSM2, POLR1B, PEX3, ADAT2, NUBP1, RNPS1, ZWILCH, RPL4, ABCC6, PSMF1, PPIL1, RPL22, LUC7L, KMT2D, ENOSF1, NDUFS3, KBTBD4, CCT2,
MTRNR2L8, HTR5A, MRPL15, XRN2, HM13, ZNF3, TMED2, UFL1, STAT3, ZNF2, SNRPB2, RPL23A, MRPL17, SUPT7L, SLC4A1AP, ARHGDIA, SF3B3, COG4, NOP58, NCSTN, COPA, BIRC6, THOC5, ZNF121, PDIA5,
NUF2, USE1, NUS1, PLK1, PIGO, DDX19A, MRM3, GLOD4, HSPA9, PREPL, NUP35, CAMKMT, RIOK1, CAGE1, NAGK, AKR1A1, TRMT6, MCM8, MAZ, P3H4, MXD1, FKBP10, MSL2, SRPRB, TUBA1B,
PFAS, YWHAE, MRPL40, HIRA, COPG1, TMED7-TICAM2, TMED7, RPL21, SLC24A1, INTS14, TM9SF4, SULT1A4, SULT1A3, POLE3, C9orf43, TRMO, DARS1, XRCC5, LIG3, FNBP4, EIF1AD, UQCC4, BANF1, SLC33A1, WDR36,
ARF1, VPS52, RPS18, INTS12, GSTCD, ING5, ZKSCAN2, POLR3E, AFG1L, NOB1, RBM12, GOLGA3, CPNE1, OSTC, SRCAP, LOC730183, RPS27A, CLHC1, MTG1, RPF2, POLR3B, HNF1A, DCP1A, SNRPF, RAD50,
PINX1, RPS3A, UBA52, PDCD11, ATP5MK, ACBD3, MED20, BYSL, PNPT1, THUMPD2, NCBP2AS2, NCBP2, DPY19L4, TRIM27, RAB1A, PAFAH1B2, BCL2L11, RNASEH1, EPRS1, RPUSD4, SIRAL1, TRIP4, PRKAR1B, PAK1IP1, MOGS,
C6orf52, PRPF6, NDUFS1, EEF1B2, WDR89, PIP4K2B, RPS3, PRKCSH, ODAD3, METTL8, HSPA5, GINS1, DCAF17, DYM, XYLB, LARS1, KIF21A, VCPKMT, ZNF518A, SNF8, MDM4, KIF15, KIAA1143, ZNF337, MTIF2,
PRORP, PPP2R3C, CNPY3, HEATR5A, DDX5, NEU4, KANSL3, HNRNPA1, CBX5, WDR4, AJUBA, RBL1, CNBP, SLX1B, SLX1A, PTCD3, POLR1A, BOLA2B, BOLA2, ZNF202, SAR1B, QTRT1, PPP4R3B, SNRNP70, SNRNP200,
FBXW8, COX16, NIFK, MGAT1, TTI1, RPS12, RPRD1B, LONP1, GCFC2, CATSPERD, RPS16, RPL6, HDAC2, PSMD9, HPD, COPB1, NGDN, FAM227B, DTWD1, AP1G1, RPL29, RPS8, RPL23, UCHL5, RO60,
EIF1, EIF3CL, EIF3C, PANK2, ABCF1, TSLIG3A, MRPS16, MRPS34, IP6K2, EME2, COPS7B, SEC23B, NPM1, DNMT3A, FARSB, DIMT1, MRPS5, VPS33A, PYGB, HEATR1, MRPS26, FPGS, BOLA2-SMG1P6, SLC30A6, SCAND1,
TMEM87A, GANC, COQ9, CIAPIN1, CCNI, CPPED1, TSN, SEC13, GPN3, FAM216A, WASHC2C, RRP8, MRPL24, MRPL12, ILK, HECTD1, G3BP1, MTRFR, CSTF3, SH2B1, TIGD1, EIF4E2, DDX39B, RPL37, MATR3,
LAMTOR5, RPL13, PPID, KDM1A, IST1, AARS2, RPS11, TPX2, L3HYPDH, JKAMP, ASPSCR1, ZNFX1, GOSR2, TIA1, OLA1, CASC3, SLC25A51, PNO1, MYG1, HMGA1, SLC30A5, KPNB1, MRPL48, TMEM230, SMYD5,
ADSL, NOC3L, RPS27L, PSMD7, GZF1, DHX9, GPT2, CZIB, TMEM268, PPM1D, SUPT3H, DDX21, EPB41L4B, ZNF529, TIMM44, FRA10AC1, ZBTB35, ATP6V0A1, FBXO5, STT3A, PLD6, MEMO1, BRIX1, TRIP11, DRG2,
THOC1, CLK1, HNRNPAB, TMEM242, ZSCAN9, BNIP1, ACYP2, USO1, TBCB, POLR2I, LUC7L3, GLRA1, SNRPG, SLC25A21, CRLS1, ZNF142, ILF2, ERCC1, BCS1L, TEX10, PSMD14, PNN, EFTUD2, DNAAF19, SEC22B,
PDE12, MC1R, TK1, DPH1, KNOP1, ALDOA, SPIN3, RRP1B, RMND5A, HSF2BP, PIGW, MYO19, RPL22L1, OGT, GNAT2, AMPD2, HAAO, CENPF, CCNC, NUTM1, NOP10, UCKL1, TIMMDC1, TARS1, NUFIP1,
GPALPP1, FNTB, AP5S1, ZNF771, SF3B1, DUSP11, TOP1, NCK1, EIF3B, NECAP2, MCM7, HNRNPUL1, HEXIM2, C17orf75, AP4M1, ZC3H15, PDIA3, PIGU, PALB2, DCTN5, SMIM10L1, PRH1-TAS2R14, ERLEC1, ASB3, NSUN6,
ARL5B, THADA, PWP1, PTRHD1, CENPO, FBXW2, GPATCH4, PCID2, CUL4A, ACY1, IQGAP2, ERCC5, PSMD3, SF3A1, FAM133B, CCDC157, GORAB, PSMG4, BLOC1S6, TRMT2A, RPS29, RANBP1, POLR2C, EEF1AKMT4-ECE2, EEF1AKMT4,
CYP20A1, ALG3, NR1H3, NOLC1, ACP2, HNRNPR, UQCC6, RIOX2, METTL9, LDAH, GTF3C6, GPX1, TOMM70, LNP1, PRKRA, PJVK, UBAP2, MDN1, RPLP0, DCAF10, PARL, GAR1, ZNG1B, SF3A3, C1orf198,
UCHL3, RPAIN, NUP88, ICE2, DDX56, COMMD6, YEATS4, USP48, IMMT, STC2, RPL31, PSMA6, PLEKHM3, PABPN1, KDM5A, CCDC77, SRSF7, RPP40, PRMT3, KIF16B, TACO1, INHBE, ZNF76, NOP14, GTPBP10,
GRK4, TBL3, MMADHC, DNAJB12, TTC32, SNRPC, NOC4L, MTHFD2, GTF2H2C_2, DDX51, CUL5, UGGT1, NARS1, DPAGT1, B4GALT3, TATDN3, NSL1, GOPC, EEF1E1, BPIFB2, POLR1H, GNL2, CCDC59, UBE2V2, TOX4,
RAB2B, IMPDH2, ADRM1, STAM2, RPL8, MAP4, COG7, SLC35H1, HNRNPC, BRCA1, SLC25A32, SF3B6, RPL7A, RPL38, MED22, FAM228B, DCAF13, ZNF143, KBTBD7, B4GALT2, ATP5MC2, ALG13, THUMPD3, THTPA, NDUFC1,
NAA15, CAAP1, NPAT, NIP7, GOSR1, COX18, COG8, ATM, PRPF8, MRPL20, CYCS, VTA1, NMBR, XRCC4, TMEM167A, RPS14, TMEM18, DYNC2I2, AGMAT, AGPS, GEMIN7, DLAT, SURF6, SUPT16H, SLC3A2,
PTPN2, PMS1, ORMDL1, MDP1, C1QBP, IMP4, GTF2H2, CEBPZ, VMA22, XPO5, POLH, TATDN1, NDUFB9, ASPH, ZC3H11A, RNMT, MTLN, MRPS35, HNRNPA3, MIMS1, TOMM5, RPS23, FANCL, ATP6AP1L, RPS19,
TNFRSF21, UBA6, TAF9, RAD17, PDXDC1, MAN1B1, AK6, NUDCD1, NGEF, VARS1, SLC6A9, ODC1, DDX19B, ZNF787, WHR1, DXO, CSE1L, SLC35F5, RPS13, PDE4DIP, KNTC1, ITPA, TRUB2, COQ4, ALG1,
RPS28, PCMTD1, NDUFA7, MAK16, AHCY, THG1L, NEDD8-MDP1, NEDD8, METTL3, GMPR2, ZNF335, KDM8, YBX1, TXNDC5, SLC44A1, RPS21, NXT1, NUDT15, TPRA1, MNAT1, MCM2, KDM3A, YIPF3, POLR1C, PMPCA,
PCNP, ENTR1, ZSCAN5A, UBE2Q1, SYVN1, GNPNAT1, UGDH, RMI1, HNRNPK, DPY19L3, AARS1, TBP, SH3D19, PSMB1, HEATR3, UQCC2, NFKBIA, THUMPD1, MRTO4, LRRC37A3, HUS1, EMC1, C4B_2, C4B, ACAT2,
TTC27, PIAS1, MRPL4, TERF2IP, SPHK2, RPL18, KARS1, FASTKD2, FANCF, XRRA1, SPCS2, PEMT, OPA1, PHB2, RBMX, NCOA3, UTP3, DYNLT2, SUGT1, NANP, LRP2BP, ERMARD, ANKRD37, ZFP1, GTF2H2C,
ARCN1, ANKRD36C, ZBTB40, SF3A2, PLEKHJ1, PCYT2, ZNF207, RRP15, PRADC1, CCT7, TMED10, SEPTIN2, HDLBP, RPL19, ELK4, CELSR3, LDHA, CAND1, SND1, RPL28, NFYC, DIAPH1, CPLX2, CGGBP1, C3orf38,
CHD9, PRMT1, POC1A, C15orf40, BRWD1, APRT, TCAIM, RPS5, TMEM127, NINL, CIAO1, CCDC107, DBI, C2orf76, RPLP2, RLF, GTF3C4, DDX31, BUB1B, SMPD4, MZT2B, MMAA, EXOSC5, BCKDHA, SZT2,
STAU1, PPIL2, MED8, EIF4A3, DDX27, ADAR, ZNF219, SMG5, KLLN, ARL6IP1, UBQLN1, DNPH1, COA7, ZNF598, TRMT11, TRAPPC6B, SNX17, RAB37, NUP54, EIF2B4, ZNF23, LARP1, ECHDC1, ZNF628, RPS2,
ESCO1, APPBP2, SRD5A1, SLC39A6, SCFD2, CDK4, TENT4A, KCTD5, SDCBP2, HK2, C6orf136, WAC, FAM76B, CSNK1D, CEP57, ABLIM1, ZNF274, KHDC4, EIF2D, COIL, CALM2, QNG1, ALG8, ACACB, WDR75
